Organism: Homo sapiens
Source: Human Phenotype Ontology gene annotations

Genes with this phenotype in their diseases (21):
- HABP2 (hyaluronan binding protein 2): thrombophilia due to thrombin defect (OMIM:188050)
- PROC (protein C, inactivator of coagulation factors Va and VIIIa): thrombophilia due to protein C deficiency, autosomal dominant (OMIM:176860)
- MTRR (5-methyltetrahydrofolate-homocysteine methyltransferase reductase): Methylcobalamin deficiency type cblE (ORPHA:2169, occasional)
- UBA1 (ubiquitin like modifier activating enzyme 1): VEXAS syndrome (OMIM:301054)
- ALG6 (ALG6 alpha-1,3-glucosyltransferase): ALG6-CDG (ORPHA:79320, very rare)
- PIEZO1 (piezo type mechanosensitive ion channel component 1 (Er blood group)): lymphatic malformation 6 (OMIM:616843, 1/10)
- F9 (coagulation factor IX): X-linked thrombophilia due to factor IX defect (OMIM:300807, 1/1)
- THBD (thrombomodulin): thrombomodulin-related bleeding disorder (OMIM:614486, 1/2)
- MMACHC (metabolism of cobalamin associated C): Methylmalonic acidemia with homocystinuria, type cblC (ORPHA:79282, occasional)
- MTHFR (methylenetetrahydrofolate reductase): Homocystinuria due to methylene tetrahydrofolate reductase deficiency (ORPHA:395, occasional); thrombophilia due to thrombin defect (OMIM:188050)
- F5 (coagulation factor V): thrombophilia due to activated protein C resistance (OMIM:188055)
- SERPINC1 (serpin family C member 1): hereditary antithrombin deficiency (OMIM:613118); Hereditary thrombophilia due to congenital antithrombin deficiency (ORPHA:82, frequent)
- PIGA (phosphatidylinositol glycan anchor biosynthesis class A): Paroxysmal nocturnal hemoglobinuria (ORPHA:447, frequent)
- AKT1 (AKT serine/threonine kinase 1): Proteus syndrome (OMIM:176920)
- PROS1 (protein S): Severe hereditary thrombophilia due to congenital protein S deficiency (ORPHA:743, frequent)
- F8 (coagulation factor VIII): X-Linked Thrombophilia due to Factor VIII Defect (OMIM:301071, 4/6)
- EPAS1 (endothelial PAS domain protein 1): erythrocytosis, familial, 4 (OMIM:611783, 1/1)
- PMM2 (phosphomannomutase 2): PMM2-CDG (ORPHA:79318, very rare)
- F13A1 (coagulation factor XIII A chain): thrombophilia due to thrombin defect (OMIM:188050)
- ACVR1 (activin A receptor type 1): Fibrodysplasia ossificans progressiva (ORPHA:337, occasional)
- F2 (coagulation factor II, thrombin): thrombophilia due to thrombin defect (OMIM:188050)

Further genes annotated to more specific terms (1):
SERPIND1

Phenotype: Deep venous thrombosis
Formation of a blot clot in a deep vein. The clot often blocks blood flow, causing swelling and pain. The deep veins of the leg are most often affected.
Identifier: HP:0002625
Synonyms: Blood clot in a deep vein; Deep vein thrombosis; Multiple deep venous thrombosis
Parent terms: is a Venous thrombosis
Child terms with annotated genes: Recurrent deep vein thrombosis (3)
